spindle pole
Danio rerio, Gene Ontology annotations

Either of the ends of a spindle, where spindle microtubules are organized; usually contains a microtubule organizing center and accessory molecules, spindle microtubules and astral microtubules.

Identifier: GO:0000922
Parent terms: is a cellular anatomical structure; part of spindle
Child terms with annotated genes: polar microtubule (1); spindle pole centrosome (2); mitotic spindle pole (7)
Aspect: cellular component
Evidence codes: IBA biological aspect of ancestor; IDA direct assay; IEA electronic annotation; ISS sequence or structural similarity

Genes annotated directly (5):
- tpx2 (TPX2 microtubule nucleation factor): colocalizes with, IBA
- cep63 (centrosomal protein 63): located in, ISS
- cdc14aa (cell division cycle 14Aa): located in, IDA PMID:23027426; IEA
- spdl1 (spindle apparatus coiled-coil protein 1): is active in, IBA | located in, ISS
- cep19 (centrosomal protein 19): is active in, IBA | located in, ISS; IEA

Genes annotated directly: is active in, IBA (7):
- aurkb (aurora kinase B)
- cenpf (centromere protein F)
- dctn1b (dynactin subunit 1b)
- lats2 (large tumor suppressor kinase 2)
- plk2a (polo-like kinase 2a (Drosophila))
- si:dkeyp-115e12.6 (si:dkeyp-115e12.6)
- tacc1 (transforming, acidic coiled-coil containing protein 1)

Genes annotated directly: located in, IEA (34):
- nek7 (NIMA-related kinase 7)
- rad21a (RAD21 cohesin complex component a)
- cep44 (centrosomal protein 44)
- ppp2cab (protein phosphatase 2 catalytic subunit alpha b)
- odf2b (outer dense fiber of sperm tails 2b)
- mapre1a (microtubule-associated protein, RP/EB family, member 1a)
- tbccd1 (TBCC domain containing 1)
- birc6 (baculoviral IAP repeat containing 6)
- kansl3 (KAT8 regulatory NSL complex subunit 3)
- rae1 (ribonucleic acid export 1)
- mapre1b (microtubule-associated protein, RP/EB family, member 1b)
- rmdn3 (regulator of microtubule dynamics 3)
- tubgcp3 (tubulin gamma complex component 3)
- golga2 (golgin A2)
- ttc28 (tetratricopeptide repeat domain 28)
- cep104 (centrosomal protein 104)
- katnal2 (katanin p60 subunit A like 2)
- abraxas2 (abraxas 2, BRISC complex subunit)
- mapkbp1 (mitogen-activated protein kinase binding protein 1)
- irag2 (inositol 1,4,5-triphosphate receptor associated 2)
- cspp1a (centrosome and spindle pole associated protein 1a)
- hnrnpub (heterogeneous nuclear ribonucleoprotein Ub)
- sack1d (scaffolding CK1 anchoring protein D)
- cdc14ab (cell division cycle 14Ab)
- bccip (BRCA2 and CDKN1A interacting protein)
- ddx11 (DEAD/H-box helicase 11)
- odf2a (outer dense fiber of sperm tails 2a)
- kif11 (kinesin family member 11)
- brcc3 (BRCA1/BRCA2-containing complex, subunit 3)
- ckap5 (cytoskeleton associated protein 5)
- topbp1 (DNA topoisomerase II binding protein 1)
- nek6 (NIMA-related kinase 6)
- nup62l (nucleoporin 62 like)
- cdc14b (cell division cycle 14B)

Genes annotated directly: located in, ISS; IEA (4):
- katna1 (katanin catalytic subunit A1)
- katnb1 (katanin regulatory subunit B1)
- katnal1 (katanin p60 subunit A like 1)
- cep89 (centrosomal protein 89)

Genes annotated directly: is active in, IBA | located in, IEA (4):
aspm, cep128, cspp1b, unc119a1

Further genes annotated to more specific terms (3):
spout1 numa1 klhl21
